Infertility, Male (part 1 of 3)
Homo sapiens, Harmonizome dataset CTD Gene-Disease Associations

Link: http://ctdbase.org/detail.go?type=disease&acc=MESH:D007248
Set type: disease
Association: gene-disease associations by manual literature curation
Measurement: association by literature curation

Genes (6614):
ENO4, NR5A1, DROSHA, FSHB, SOD2, CYP1A1, AHR, CST8, SELENOP, NSUN7, AURKC, ACE, NOS3, ALDH2, MTRR, LHB, POLG, HOXD11, CYP17A1, TP53, LDHC, GNRH1, STX2, MTHFR, MDM2,
TDRD7, GNAT3, TSC22D3, OGG1, PON1, NANOS2, KMT2D, DNAAF4, RAD23B, LHCGR, ESR1, CFTR, AR, TAS1R3, ELOVL2, GPX4, MTR, GJA1, CCND1, FOS, HSP90B1, GSR, CLU, STAR, TNF,
GSTP1, MAPK1, CDKN1A, JUN, GADD45A, CASP3, ESR2, HSPA5, CYP11A1, HSPB1, MAPK3, SOD1, CAT, BCL2, PPARG, HMOX1, CCL2, PCNA, CYP1B1, CYP1A2, HSP90AA1, IL1B, NFE2L2, GAPDH, MYC,
GSTM1, VIM, NR1I2, EGR1, CYP3A4, EGFR, IL6, CALR, HSPA8, IFNG, IGF1, BAX, PGR, CTSB, CDK1, PRL, GSTA2, CAV1, EPHX1, CYP19A1, CTNNB1, ACHE, GSTA1, CASP9, PTTG1,
NQO1, NFKB1, FAS, VEGFA, CEBPB, ACTB, MMP2, NFKBIA, TGFB1, C3, ABCC2, IGF1R, FN1, CTSD, MKI67, ALB, DDIT3, BDNF, HSD11B1, GPX1, IL4, TFRC, AKT1, COL1A1, ATP1B1,
FABP3, SPP1, ATF3, IL10, MAP2K1, CCND3, GADD45G, HSPA1A, CCN2, APP, GPX3, PTGS2, BHLHE40, TOP2A, NOS2, STAT3, MGP, STAT1, SNCA, CCNA2, IL2, TIMP3, CCNB1, MT2A, THRA,
CDC20, HSPD1, BCL2L1, DNMT3A, RELA, GSTM3, ATF4, ODC1, HSPA4, DUSP1, PDIA3, GSTT1, CYCS, DNMT1, FOXO3, CDH1, SCD, GCLC, ACOX1, MGST1, SERPINE1, IGFBP5, KLF9, ATP1A1, CD36,
IGFBP2, NR3C1, G6PD, ACTA2, NDRG1, HSPA9, GSTA4, CEBPA, PDGFRA, CXCR4, ACAA2, DNMT3B, B2M, GSK3B, RAD51, S100A8, UBE2C, GCLM, LEP, LCN2, CDH2, HMGB1, ABCB1, ABCG2, TK1,
LTF, DCN, CYP2E1, TPM1, POR, CXCL10, CXCL12, PBK, LGALS3, HMGB2, GSN, NR4A1, SGK1, LDHA, TFF1, GLUL, ARG2, PRDX6, LGALS1, BTG2, MCM6, RARA, ANXA2, BIRC5, AURKA,
SLC40A1, ACADM, APEX1, ADM, PRKCA, KIT, ANXA5, UGT1A1, INHBA, LPL, NUSAP1, HADH, NPM1, MT3, SQSTM1, IRS1, POU5F1, IGF2, ATP5F1B, FST, MCM5, SLC31A1, CP, BAD, SLC3A2,
EDN1, CASP8, TGFB2, CDKN3, ABCC4, SFRP2, ACLY, PINK1, TKT, HMGCR, HRAS, CEBPD, TSHB, NTRK2, CDK2, CTSC, IGFBP3, PDIA4, NFIX, ZFAND5, TRIB3, SP1, HIF1A, HSD11B2, SMAD3,
GSTM2, AKT2, MCM2, MSMO1, ID2, THBS1, IGFBP4, GPT, FASN, DIO2, TF, PSMB5, HSP90AB1, GOT1, EZR, IL1A, DDIT4, CREB1, UCP2, GADD45B, CCNG1, FGFR1, HSD3B1, HPRT1, ALAS1,
JUNB, CCNE1, CDC42, MAPK8, KRT8, H2AX, SLC27A1, CCNB2, ABCC3, APOE, CXCL9, CTSH, MTHFD2, RACGAP1, NR1I3, ME1, PDGFA, NOS1, ANXA3, UNG, TIMP1, CDC25B, HSD17B3, PLK2, XIAP,
SET, CASP7, MAPK14, S100A6, CLK1, LITAF, CFL1, BIRC3, HDAC1, SMAD2, MAPK11, CCND2, ARG1, BNIP3, PYCARD, BTG1, LIF, KLF4, ELOVL6, CASP6, IGFBP1, HGF, PKM, ALDOA, CFB,
CDKN1B, ITGB1, GPER1, GSTA3, RAB14, UHRF1, FADS1, TNFSF10, TPP1, SCARB1, NGF, CAPN2, HIPK2, CD44, CCL5, NR2F2, DUSP6, GAS6, CDKN1C, ATP5MC1, VCAM1, AURKB, DNAJB1, ID1, RPL6,
SOCS2, COX5B, PRLR, MDH2, PTEN, IER3, TAGLN, RB1, CSF1R, RRM2, FKBP5, EEF1A1, SLC30A1, MCM4, VDAC1, COX5A, ATP2B1, GFAP, FGF2, PPP1R15A, MYH6, TXNRD1, NPC2, JAK1, IL1R1,
INSIG1, HSPA1B, BRCA1, CLTC, TJP1, FABP5, PIM1, MAOA, SRD5A1, CSF2, PRMT1, GREB1, UBE2L3, ZYX, RND3, VLDLR, JUND, MELK, ALDH1A1, CRYAB, CXCL8, PDGFRB, ITGA6, ALDH6A1, CD59,
TST, ENO1, FKBP4, TGFBR2, MSH6, CDK4, RGS2, RRM1, SOX4, CA2, STMN1, PSMB8, ORM1, XRCC6, TNFRSF11B, ATF2, CPT1A, UGCG, SULF2, MET, GPX2, ICAM1, PMAIP1, SMAD7, SKAP2,
ATP5PO, STK17B, NR1H3, PSMB4, CYBA, NAMPT, DHCR7, TIMP2, CKS1B, HNRNPU, PARP1, XRCC1, IFNB1, SELENBP1, ADAMTS1, SLC25A4, MAPK9, EGF, IL18, PLAT, BCL2L11, PRDX1, TPM3, ALDOC, SLC7A11,
CGA, TACC3, TRIP13, PGK1, GPNMB, DUSP5, ACADS, CRIP2, IDI1, MBP, AHNAK, ANGPTL4, CSNK2A2, IFITM3, ELAVL1, CASP1, CKS2, IRS2, ANXA1, COL6A3, GPC1, AGR2, KAT2B, CTSL, F2,
ALAD, MCL1, MARCKS, DBP, BIK, SCNN1A, CD38, MAP2K6, MSH2, PDLIM1, CELF2, CDCA3, DNAJB4, CYP2B6, RAF1, PPARGC1A, ALPL, ENO2, ADIPOQ, ETS2, SDC2, FAM107A, BUB1B, CREBBP, NCAPG2,
PLS3, NUPR1, MTOR, FADD, MBNL1, PIK3R1, FGG, KIF20A, F3, MAFK, XBP1, CYP26A1, PLK1, TH, ERBB2, TNFRSF1A, RPL10A, GHR, IFITM1, ATP5F1A, ALOX5AP, WT1, ABCC1, KRAS, FOXM1,
KLF2, PDE4DIP, EEF1D, SFN, BMP7, CRP, CKB, SLC2A1, SLC1A2, PPP3CB, SHCBP1, HBB, VWF, TCF4, CHAC1, CD14, SLC1A3, PTK2, TUBB, PTPRG, SAA2, EEF1G, IER2, PPARA, PPM1G,
ID3, FABP4, RELB, MMP3, CXCL1, CITED2, MYH10, ELOVL5, EFHD1, CRELD2, APOA1, GDF15, JAK2, TGFA, CHUK, NME1, FOSL1, HNF1A, CXCL2, GALT, RAN, CENPF, UBE2L6, LRRFIP1, EIF2S1,
MAP2K2, PTCH1, LPAR1, PSMB9, CPE, CIDEA, GH1, ACSL1, ZFP36, HSPE1, MAP1LC3B, MMP9, ACADL, TUBB2A, C1QA, TMPO, GJB2, FASLG, TNFRSF12A, ADH1A, INHBB, TXNIP, RHOU, FSCN1, MTHFD1,
RPS2, F2R, ZFP36L1, TPX2, AQP1, DKK1, MXI1, ARPC1B, KDELR3, KLK3, DLGAP5, TYMS, CYP3A5, CTH, TIMM23, SLC2A4, CLDN1, SAT1, FSHR, HTRA2, BMP4, MAPK10, DAPK1, PKLR, GSTO1,
SHBG, RBP1, P4HB, SERPINH1, CDCA8, CENPE, RTN4, ARHGDIA, IFI30, SQLE, SLC2A2, BUB1, NCF2, S100B, CSF1, THRB, PRDX2, KLHL24, ATF5, TUBB6, SPTAN1, BAG3, PRKAA1, SIRT1, KLF6,
SGMS1, CCL7, SLC7A5, ADIPOR2, YWHAE, KCNK5, CD70, S100A9, POLDIP2, PSMB10, RRAS2, RBPMS, FHL2, ECT2, TTR, ACO2, SYNGR1, AKR1B1, POMC, HSPA4L, ALCAM, WFDC2, PSMA5, MRC1, SRC,
MGLL, CASP2, NEK2, RASSF1, LCP1, RFC2, MAPKAPK3, HMGCS1, FLNA, PDLIM7, GCK, AGT, MGST3, PROM1, RPSA, CYP2C8, TNFAIP3, CDC42BPA, ENC1, SPTBN1, ASPM, GLS, PSMB2, FECH, TPD52L1,
VCP, SOX2, PRDX3, MAF, CTNNAL1, YWHAB, JUP, HSD17B10, ESPL1, APAF1, CREM, CFD, CHAT, DBI, ACAT2, EIF5, RHOA, BBC3, IGFBP7, AK2, ATP1A2, ARNT, SOX13, CDC6, RAC1,
APOC1, LGALS3BP, NEDD9, UBC, OCLN, NDUFA7, MBD1, GPAM, CPT2, PSEN1, CXCL3, TUBB3, IFRD1, DNAJB9, ITPR1, APOB, ASF1B, RBBP4, FTH1, WEE1, RASL11B, EXOSC2, MEST, CKAP2, LMCD1,
ISG20, TFF3, UGT2B17, S100A10, ASS1, GGT1, PRIM1, HADHB, PGF, PCK2, EEF1A2, GLB1, RRAS, EEF2, PLAU, PI4K2B, SREBF1, HK2, KLF5, SPHK1, PSMB1, CRABP2, CBR1, SRXN1, SERPING1,
MYOZ2, TSC22D1, SCGB1A1, OXCT1, PDIA6, CD9, RSAD2, UBE2T, MLH1, ITGB2, SLC2A3, NUDC, AEBP1, ABCC5, CCNE2, EBP, MAPKAPK2, HSPA2, HMGCS2, MT1A, NR4A2, PGD, MAP2K4, TGFBI, MVP,
HTRA1, CFDP1, CD2BP2, CYP2C9, CTTN, CACYBP, SOD3, BMP2, THBD, GSTT2, COL4A1, SYNCRIP, MFGE8, KRT17, ID4, PPP2CA, EIF4EBP1, CALM1, COMT, MYLK, BIN1, ST13, CD4, GLI1, SOAT1,
NEDD4L, KIF1B, MAP2K3, BMP6, TFPI, ACP1, NCOA2, GRN, GJB1, IDH1, LDLR, IRF1, AREG, EPB41L2, COL6A2, ABHD4, LRG1, RDX, GUSB, PMP22, TMTC2, UCHL1, PSAT1, DDX46, COX7A2,
PTP4A1, S100A11, ECHS1, SOCS1, SCARB2, UQCRC1, NDUFS1, SLC25A5, GAP43, BRCA2, MCM10, ALDOB, HSD17B1, PTGES, SF3B3, CHPT1, TM4SF1, ZFPM1, PAFAH1B3, PARVA, DGAT1, GPD1, SPC25, KRT19, MYH7,
CCL20, MAPT, MGMT, STOM, PDHA1, NID1, DDB2, DMBT1, GINS1, FHL1, ANPEP, BID, LEF1, TTK, TPI1, RNF4, DDC, BLVRB, CIRBP, FGF1, ATP2A2, HSPH1, ATM, EMP3, CCL1,
MAP3K6, CUTC, CCL3, TSPO, GRIN1, WNT4, AQP4, SDHA, DNAJC3, HSF1, AMH, CDC25C, PDLIM3, CDV3, ENDOG, RORA, AKAP12, HELLS, SULT1A1, IL5, SIRPA, H2AZ1, NES, CNN1, MCM7,
FAH, HSPB2, ACTR2, MFAP5, SPRR2A, CYP2C19, AARS1, PKIB, RPA3, FUCA1, IFRD2, GPM6A, TLR4, ENPP2, PDE4B, E2F8, PSMD1, IRF9, GAS1, LY6E, HES1, BECN1, GAD1, AGER, ZFAND2A,
KPNA2, PRC1, RBP4, ISG15, PPIC, RBMX, LBR, XDH, COL1A2, AIFM1, MB, PTPN6, SMC4, IVNS1ABP, RAB31, SHISA5, CTSK, RETN, MAD2L1, SNAI1, ADA, ACP5, F5, GBP2, TNFRSF1B,
TERT, BCHE, CD24, FANCC, KISS1, OLFML3, DEK, DNAJB6, PSMC2, TINF2, CCNF, SESN1, PRKCD, HDDC3, ARPC1A, FABP1, TLR2, PTGR1, KEAP1, NFKB2, CST3, BACH1, ESRRA, CCN5, FGA,
TXN, ASNS, IL13, DAG1, ANTXR1, SNCG, HMGN2, GNAO1, MACF1, PTGDS, DGAT2, MYL9, EFNA1, EIF2A, KCNH2, BCLAF1, BTG3, TNFRSF21, NCAPH, CCN1, ITGAM, NOTCH1, SFRP1, LAMP2, NR2F1,
GRB2, A2M, BCL6, EMP1, MAP3K1, RAD50, PSMB3, GUCY1B1, LUM, NINJ1, NUDT1, IFITM2, RRBP1, BST2, CYB5A, STC2, UCP1, FYN, TOP1, GCH1, ROCK1, NUF2, TFDP1, SHH, TCP1,
CSRP1, ADORA2B, OAZ2, FIS1, BAG6, PMPCB, CHEK2, IL1RN, SLC16A1, EIF4E, UBE2D2, SLC15A2, FAM107B, AQP3, BAG1, GNAS, PTPRF, NUCB2, BAK1, CD55, HAMP, CPT1B, ERBB3, MIR363, TSPAN31,
PHPT1, JPT1, SLC25A37, TFAP2C, UBE2D3, PTGFR, LIMA1, ETFDH, ABL1, ABCG1, CDC25A, SERPINC1, PLTP, CYP26B1, CDT1, PRSS23, SAA1, COPB2, AMHR2, SOCS3, ACADVL, SLC39A8, ADD3, ANP32E, MANF,
UBE2B, KLKB1, SDCBP, RCAN2, LDHB, GATA3, GSTZ1, BMAL1, PITPNA, MPZL2, IL23A, WLS, CLEC11A, HDHD3, ARF3, NFIA, PDK4, EGR2, ADORA1, IKBKB, LMOD1, EDF1, SHPRH, PPAT, MRPS6,
FANCA, RECK, SCPEP1, NFATC3, SLC25A20, FGFR3, MCM3, SPARC, PLAUR, E2F1, CAMK2A, ECH1, WDR46, PRKCSH, PTPRA, AMPH, SPATA20, RPN1, PRIM2, CLIC1, ALAS2, NCAM1, TRAF4, ITIH4, PTGS1,
GMNN, PERP, MFAP4, CCPG1, PPBP, NUCLEOLIN, S1PR1, RANBP1, CDKN2C, ALDH3A2, APOD, THY1, TPM4, PML, MYBL2, GSTK1, CDKN2A, CHEK1, TUBA1B, NR2F6, DDX17, MMP1, GPR107, UBE2J1, CPA1,
CASP8AP2, SLC27A3, BANF1, KHDRBS1, PACSIN2, LYN, HK1, SORD, ITGB3, UGT1A6, DSP, DSC2, NASP, SLC7A7, CAMK2N1, SMC1A, ITPR3, PIK3CA, ENO3, KCNMA1, LIG1, RRAD, FARS2, CNDP2, PCSK6,
YWHAH, PPIA, MKNK2, DAB2, HSD17B12, TPM2, CCL8, SOX18, SHC1, CENPA, VASP, SERPINB2, PHB1, SLC11A2, HSD17B8, POGLUT2, SPOCK2, ING4, PYGL, ECI1, CXCL5, SERPINA1, CRISPLD2, TIMELESS, NEDD4,
APLP2, PRKCB, SNAPC2, SARM1, YBX1, RPIA, CNN2, PARP2, SNRPB, GRHPR, SATB1, CDO1, ACAT1, TGFB3, IL12B, SORBS1, OPTN, FLNB, DBN1, CAD, DAP, CDK5, CCNL1, FEN1, SLC1A5,
EPHX2, MRPL15, CBFA2T3, HINT2, GFUS, FADS2, S100A4, INSL3, AGPAT2, AHSA1, CYP7A1, EIF2B4, KRT18, SYP, CKM, YWHAQ, FZD2, PCDH7, ANKRD12, SMARCA4, FGB, HNF4A, MPO, CCNA1, ZWINT,
ETS1, CLDN4, IRF7, CCR2, CAPN1, SHMT1, HYOU1, SPON1, RAC2, EIF4G1, BSG, ATP1B3, PLN, G3BP1, EPHA4, RAB5A, TMED9, REEP5, PMS2, JAM2, EIF4EBP2, ACACA, APOA4, NFKBIZ, SLC29A1,
PER1, LCAT, GATA6, SGSM3, MECR, MRPL24, RASSF7, QARS, STUB1, TGM2, EIF4A3, ISYNA1, GNRHR, WSB1, PPP1R10, PIR, DHRS3, IGFBP6, SFPQ, NAT1, MRPS18B, MAPK8IP1, UROD, FNBP1L, GNAT1,
GPI, DEPDC1B, NDUFS8, KIF5B, RPS5, SLC6A3, RXRB, MVD, GATA4, DST, ERCC5, GFRA1, ATP6V1A, PIGA, EIF4A1, PSME1, TPT1, LSS, RGS4, SST, KIF11, CD74, ERRFI1, ARCN1, H3-3A,
HNRNPH2, GET1, PLA2G15, MIR20B, HEMK1, SLC7A10, CAMK2G, IER5L, MSI2, TMSB4X, SLC25A25, OXTR, CSRP3, EIF2AK2, TUBB2B, LMNA, CTSS, NEFM, NCOR1, CFI, AK1, CALD1, KIF15, RPS6KA1, ASPH,
MTF1, EPCAM, SDC4, OCIAD1, TMEM208, MGAT2, TJP3, SLC39A6, SLBP, CCN4, PCCA, AFP, HARS1, APBA3, OSBPL2, PHLDA1, INSR, FBXO32, ANXA4, KIF2C, COL3A1, PLSCR1, SOX17, H1-0, RPS19,
MDK, EDNRB, FMO1, ABCA1, LMNB1, PFKFB3, TIPARP, PRKCZ, NUCKS1, SERPINB1, CRABP1, RGS10, CTNND1, IFI6, CAPNS1, UCK2, CXCL16, STXBP1, MAPK7, LAMB3, CSNK1A1, CAPG, PLK4, P4HA1, ELF3,
CXCL11, BNIP3L, HOXA10, BEX4, EPB41L3, OSR1, BLOC1S6, NDUFB5, CELA2A, PSMA1, TNS1, DLD, ACSL5, TNFSF12, PAX8, GPR137B, AACS, MYOF, PLAC8, RUNX1T1, DDAH2, GALM, NEXN, PLA2G2A, NFKBIB,
SOX9, CASP12, SCGB3A1, HSD17B2, C1S, AHCY, SPAG5, SLC16A3, CSTF3, ASCL1, CENPU, MYL1, TAF1D, KITLG, MAG, MYH11, GABARAPL1, THBS4, CD68, IGF2R, HOXA9, CDCA4, WARS1, CIB2, CAP1,
CD63, FBXO5, DET1, ACTG2, GATA2, RSU1, MMP13, EP300, FOSL2, PLG, FZD5, PRKAR1A, UBE2H, MAP1LC3A, PHIP, HPX, MX1, BHMT, PTK2B, LOX, NR1D1, ACO1, IL1R2, CAMK2B, TSC2,
GNAI2, FMO5, NAPA, MIR20A, PHKG2, RPL14, HEYL, LRRC23, TMEM9, SSR1, SSR3, CD151, SON, AJUBA, SPC24, PRNP, G6PC1, MIF, AHRR, ALDH1B1, PSAP, TMSB10, CSNK2A1, SFTPB, LEPR,
PHGDH, HP, IL6ST, JAG1, KLF10, EHMT2, CD52, UBE2N, GAS7, TSPAN8, PTPN11, SCD5, STAT6, DUSP10, SLC6A8, WDR45, RCOR2, EBI3, RNF6, ECHDC3, NOD1, CD320, ABHD11, STRN3, DOK4,
MMP12, CDK6, HBEGF, PNP, DBH, PTMA, S100G, RNASEH2A, CNTF, ATP5F1E, DAXX, PLP2, RPS6KA2, UGP2, RHOQ, RPS15, RSRP1, BLNK, SEPHS2, EFNB1, TADA2A, PRKAR1B, SLC5A5, MAP3K5, BCL3,
MGST2, RFC3, SERPINE2, CXCL14, MIR21, MRPL19, OS9, ARPC4, TFCP2L1, NELFE, GIT2, TM6SF1, AP2M1, DSTN, EVI2A, NBL1, PFN2, HCK, ADAM9, GAB1, FRZB, DFFB, MMD, NABP1, DPYSL4,
RET, ABCF1, NFE2L1, IDO1, VAT1, SEMA3C, PPP1CA, NCAPD2, MAFF, TXN2, MUC1, CRAT, SLPI, PNPLA2, PLA2G4A, RUNX2, SUGP1, HDAC3, PRF1, LAMP3, RIOK3, COTL1, PLAAT3, SGO1, TNS3,
FBLN2, TRAP1, PRKCE, PLCB4, XRCC5, ACACB, SCP2, TMC5, BCO1, IMPACT, ITPK1, EZH1, ERC2, QKI, PGRMC2, PENK, GPKOW, GTF2E2, CYP7B1, PFKP, PF4, IKBKG, PTGER3, COX4I1, SEC61A1,
LGMN, RPS27, RPL7, IFI44, MAPK13, EIF4G2, DICER1, POLA2, DNM1L, GDF10, TNC, EPO, NR1D2, UBD, FABP7, CFP, ACTN2, PPIH, ARL3, NECTIN1, THYN1, RCN3, CPAP, CPLX1, CORO1C,
CCT8, SLC5A2, NDUFS2, DNMT3L, DEPTOR, RPL28, FZR1, PPIB, HNRNPK, FADS3, GPRC5A, MDM4, SOX11, E2F3, CYP2F1, PSMC3IP, PPP2CB, PPP1R3C, EGLN3, IFIT3, DECR1, NEFL, CYBB, EPAS1, INS,
HAUS8, KHDRBS3, FCER1G, GCHFR, LY96, PDHB, EGR3, VNN1, FZD7, GSK3A, DUT, EIF3B, WNT5A, EZH2, GPT2, CRIP1, CSNK1D, HADHA, EXO1, PTMS, ERBB4, MASP1, SLC17A5, RPL12, CAPZA1,
NIT1, EWSR1, WFDC1, RHBDF1, LIMK1, PPP5C, MYL7, SLC39A7, RFK, IDS, SOCS5, NEFH, VCL, YWHAZ, NUDT14, FAM3D, CDCA7, PFKM, PBX1, PSMC3, LASP1, LAPTM5, ARHGDIB, MT-CO2, SLC25A1,
HAO2, BIRC2, CANX, ERCC1, FOXO1, IL2RA, PLIN2, PRTN3, RNF128, RNASET2, FXN, MR1, PDCD2, EXOSC4, HLA-DMA, PXDN, JCHAIN, WSB2, ROBO1, COL4A3, MEG3, MSH3, CXADR, STAT5B, INHA,
PGM1, HRK, IVD, CCT3, LIPA, IDE, SUCLG1, ITGA5, BRAF, NT5E, ACTA1, FAAH, CFLAR, TAMALIN, EIF3D, TOMM7, SNX13, G3BP2, EIF2AK1, MRPL3, NRIP1, STAT5A, RAD51AP1, CSTB, C4B,
MRAS, H19, CCT5, APLN, PEPD, TAGLN2, BMPR2, SH3BGRL, DARS1, PLCG2, ARL6IP1, DNAJC9, RPS16, CIDEB, TOX3, PCCB, KDM4B, TAC1, ADRB2, NRP1, KDR, BOK, CTNNA1, GPAT3, HNRNPH1,
PGRMC1, STAT2, COL18A1, MYCN, HPGD, FDPS, WNT6, MAD2L2, KIF1C, CYSTM1, HUWE1, RBM43, TMEM106A, USP4, MAPK4, CCAR1, ARHGAP22, KRT4, IDH3B, CORO2A, EML2, EHD4, PALM2AKAP2, RAB11A, EIF2AK3,
GSS, PSMD12, CEL, CDH13, CD8A, CAST, PRDX4, CEP55, TES, PAK1, GLA, F8, BLM, BGN, SPECC1L, GLRX, FCGR2B, SLC12A2, CCL11, AQP9, ACTG1, MYB, PDK2, SERPINB5, SPDL1,
HOXA1, CTSZ, PTPN21, PSMD6, HDAC2, GALNT3, IRX3, TLN2, RAMP1, TIE1, ELK3, CCT2, PGAM2, RPL41, RNF13, CLDN11, HSPB8, TNNT2, PHAX, UBE2D1, PDCD1, RASIP1, PIGC, TSSC4, GDF3,
FIBP, STX17, USP18, CDCA5, BCL2L2, ACOX2, PNRC1, TPD52, FOXA1, AMBP, LAMA3, MMP14, OXT, STIP1, FBP1, DES, MSMB, FAM111A, PCM1, AQP8, AOC3, EFEMP2, NDUFB2, COX15, NDUFS3,
COX7A1, LTBP4, ARHGAP5, CASP4, DYNLL1, FUS, TNFAIP8, SRSF2, IFIT2, ZBTB16, GINS2, TIA1, DIO1, NGFR, RPL8, PMS1, SPINT2, PRDM2, BCAT2, PLPP2, NME7, MATR3, S1PR2, OAT, NNAT,
FKBP11, XRCC3, ELP5, MRPL48, PPL, ANKRD1, TNFAIP2, PA2G4, PCK1, MRPL36, DDX27, DPAGT1, ATP11C, MRPL2, PAK1IP1, TSPAN1, ABCB4, RXRG, MAP1B, MTUS1, GRB10, NCOR2, PODXL, FDFT1, TUBA1A,
EXT1, MAP7, UGDH, CTBP2, MAP3K12, MME, CENPM, TUBG1, PPP1R2, HEXA, ACVR1C, PCLAF, KLF13, RAI14, COX8A, IL12A, AVP, ORM2, IL13RA1, MYO1B, PSMC4, COQ8A, TLR3, C5, SLC18A2,
GSTM5, NUP107, RDM1, USP32, UQCRQ, SMARCB1, TXNDC17, PRELP, WIPI2, ATP6V1H, VASH1, TMEM38B, LAMB2, ADCY6, MRPL12, CRHR2, PARD3, KRT13, ASGR1, SIRT3, SLC20A1, DYNC1H1, RPS15A, NAB1, MCF2L,
YPEL5, CDCA2, PROCR, DCLK1, GNB1, NOLC1, TMEM97, RARB, GDNF, SUPT4H1, PCYOX1L, PPP1R11, SRPK3, EDNRA, ITGB5, MSR1, POLB, SNAI2, KYNU, ALDH7A1, SRSF1, S100A13, STARD4, POLE, CD3D,
ZWILCH, TACC1, EDEM1, GNL3, LHFPL6, CRYM, RAB4A, PTPRE, PAK3, PPP1R13B, LSM4, NRARP, CLIC6, GTF2F1, EIF3I, GALNT6, FXYD4, FRMD8, GAK, CES2, SELP, SMPD3, PEBP1, MCAM, KRT5,
DFFA, SIGMAR1, PSMA2, SESN2, PSRC1, RPS6KA3, NFIL3, SORBS2, NECTIN3, HNRNPR, COX6C, FOXP2, HHIP, TARDBP, FXYD3, CENPK, FNDC3B, ITGB3BP, S100A1, MOGAT1, PDLIM2, NDRG4, ARPC2, AGTR1, PVR,
RARG, SMOX, EFNB2, ANGPT1, GTF2H4, RYK, COPS4, DNAJC15, NRM, ATP6V0B, POPDC2, FCGR3A, SH3GL2, SNX6, NOL8, RCOR1, TIMM10, GEM, ASAH1, CD69, SERPINF1, HAS2, OIP5, SLC12A4, CD53,
DHX9, WDHD1, B4GALT1, REEP6, FOXP3, RARRES2, MYL2, GMFB, CHGA, ATXN3, H1-10, MERTK, RNPEP, MT-CO1, ZC3H14, IFT172, SPINK4, MYO18A, RPS6KB1, HSD17B4, HSD17B7, HTATIP2, PAPSS2, PLK3, FGFR4,
SLC4A2, RAD54L, ACADSB, ACBD3, SLC7A8, CCNH, ACTR3, MARCKSL1, NRTN, SQOR, SLC67A1, TOPBP1, DDX3X, PSPH, PLD1, RPL18A, CDC42EP5, UBA1, CD84, MAPK8IP3, MAP4K1, NDUFB9, HIRIP3, ARHGEF26, KDM5A,
ENTREP1, PRPF40A, RPL36, AP3D1, BCS1L, SLC16A11, EGFL7, GUK1, BICD2, ARID4A, GDF9, NDN, RPL26, COMMD3, NHERF1, NFAT5, LIPE, NCOA4, DACT1, CLEC7A, CLCA1, PTBP1, TCN2, LTBR, CSE1L,
FGL1, TRIM16, DTYMK, PPM1B, F11R, H1-2, RELN, IFNGR1, CDKN2B, DHCR24, IL24, DMRT1, AGAP1, COL6A1, GNL3L, TDP1, F2RL1, RBCK1, SLC6A14, AP3M2, HMOX2, AMPD3, ALDH1A3, FXYD6, CDK13,
SHB, MCOLN2, PDZD2, AIG1, SAC3D1, MBD3, PARK7, DYSF, TSPAN2, DDIAS, SP110, BANP, NANOG, COX7C, NID2, MAP4, NCAPH2, P2RX4, NOSIP, LAPTM4A, DDX5, MIR17, SNX10, TCF3, TRIB2
